Organism: Homo sapiens
Source: miEAA, miRPathDB GO Molecular function mature

microRNAs (1):
hsa-miR-370-3p

microRNA set: racemase and epimerase activity acting on carbohydrates and derivatives
